Organism: Homo sapiens
Source: Harmonizome dataset GO Biological Process Annotations 2015
Set type: biological process

Genes (9):
FOXJ1, FGFR4, PKD1, FGF10, FGFR3, ERRFI1, STRA6, WNT7B, SHH

Set: lung epithelium development
The biological process whose specific outcome is the progression of the lung epithelium from an initial condition to its mature state. This process begins with the formation of lung epithelium and ends with the mature structure. The lung epithelium is the specialized epithelium that lines the inside of the lung. (Gene Ontology, GO_0060428)
Link: http://amigo.geneontology.org/amigo/term/GO:0060428
